Organism: Homo sapiens
Source: Gene Ontology annotations
Aspect: biological process
Evidence codes: IEA electronic annotation; ISS sequence or structural similarity

Genes annotated directly (3):
- EREG (epiregulin): involved in, ISS; IEA
- HPGD (15-hydroxyprostaglandin dehydrogenase): involved in, ISS
- NRIP1 (nuclear receptor interacting protein 1): involved in, IEA

Further genes annotated to more specific terms (3):
- MMP19 (matrix metallopeptidase 19)
- MMP2 (matrix metallopeptidase 2)
- LEP (leptin)

GO term: ovulation
The release of a mature ovum/oocyte from an ovary.
Identifier: GO:0030728
Parent terms: is a multicellular organismal reproductive process; part of female gamete generation
Child terms with annotated genes: ovulation from ovarian follicle (4)
